Organism: Homo sapiens
Source: Harmonizome dataset GO Biological Process Annotations 2023
Set type: biological process
Association: gene-biological process associations from curated gene annotations
Measurement: association by literature curation

Genes (17):
SYNJ2, FIG4, INPP5K, PIP4P1, MTMR2, SACM1L, SYNJ1, MTMR3, MTM1, PTEN, INPP5B, MTMR1, PIP4P2, MTMR6, PMPCA, INPP5J, OCRL

Set: phosphatidylinositol dephosphorylation
The process of removing one or more phosphate groups from a phosphatidylinositol. (Gene Ontology, GO_0046856)
Link: http://amigo.geneontology.org/amigo/term/GO_0046856
